WASH complex
Homo sapiens, HGNC gene groups

This is an actin-regulating complex that is recruited to endosomes by interactions with the retromer complex and plays a role in endosomal sorting. References: PMID:19922875, PMID:19922874, PMID:26965651.

Identifier: HGNC group 1331

Members (6):
WASHC2C, WASHC3, WASHC1, WASHC5, WASHC4, WASHC2A
